Organism: Schizosaccharomyces pombe
Source: PomBase single-locus phenotype annotations

Genes whose perturbation gives this phenotype (1):
- ofd2 (2-oxoglutarate-Fe(2+) oxygenase superfamily protein Ofd2): ofd2-H132A (amino_acid_mutation, Not assayed or wild type, Enzyme assay data) PMID:21949882

Phenotype: abolished dioxygenase activity
A molecular function phenotype in which a dioxygenase activity is absent.
Identifier: FYPO:0004365
Synonyms: dioxygenase activity abolished
Parent terms: is a abolished catalytic activity; is a abnormal dioxygenase activity
